6 alpha mercaptopurine sensitivity
Homo sapiens, Enrichr library Rare Diseases AutoRIF ARCHS4 Predictions

Set type: genes associated with a disease
Resource: https://amp.pharm.mssm.edu/geneshot/

Genes (200):
ACOD1 ACSL1 ADA2 ADAM8 ADGRE2 ADORA2A AMPD3 APOBR AQP9 ARHGAP27 BATF2 BCL2A1 BCL3 C1QC C5AR1 CASP5 CCL15-CCL14 CCL3 CCL3L1 CCL3L3 CCR5 CCRL2 CD274 CD4 CD40
CD68 CEBPB CFHR5 CHMP4B CMPK2 COL9A3 COXFA4L3 CPVL CREG1 CTD-2182N23.1 CTSZ CXCL2 CXCL3 CXCL8 CYBA CYP2C9 CYTH4 DHX58 DTX2 DUSP2 DUSP5 EFHD2 EHD1 EPSTI1 FCAMR
FCER1G FCGRT FFAR3 FLVCR2 FOXE1 FTL GBP1 GBP2 GCH1 GPR132 GPR84 GPSM3 GRAMD1A GRN HCK HELZ2 HLA-A HLA-C HLA-DRB1 HLA-E ICAM1 IER3 IFI30 IFI35 IFIH1
IFIT3 IFNGR2 IL10 IL10RA IL15RA IL1B IL1RN IL27 INPP5J IRAK2 IRF1 IRF5 IRF7 IRF9 ISG20 ITGAX ITIH4 IYD KCNQ1 KMO LACTB LAP3 LAPTM5 LCP2 LGALS9
LILRA3 LILRA6 LILRB1 LILRB2 LILRB3 LILRB4 LILRB5 LITAF LRG1 LYN MAP2K3 MGAT1 MMP19 MSC MX2 MYD88 NADK NCF1 NCF1B NCF1C NCF2 NEURL3 NFAM1 NFKB1 NFKB2
NFKBIE NINJ1 NIPAL4 NOD2 NPC2 OAS1 OAS2 OASL OGFR OSCAR PARP10 PARP12 PAX8 PFKFB3 PIK3R5 PILRA PIM3 PLAUR PLEKHO2 PML PRKCD PTGS2 RAB7B RASL11A RELB
RHOG RNF19B RPS6KA1 S100A11 SBNO2 SECTM1 SERPINB2 SHFL SIGLEC1 SIGLEC9 SLAMF1 SLAMF7 SLC15A3 SLC26A4 SLC26A7 SLC2A6 SLC43A2 SOCS1 SOCS3 SOD2 SPHK1 SPI1 SQOR SRC STX11
STXBP2 TAP1 TCIRG1 THEMIS2 TICAM1 TLR2 TNFAIP2 TNFAIP8 TNFRSF14 TNFRSF1B TNFSF9 TNIP1 TNIP3 TOM1 TPO TRAF1 TRIM25 TSHR TYMP TYROBP UNC93B1 VASP VNN1 XXBAC-BPG116M5.17 ZC3H12A
